TRIP13 (Homo sapiens): relations recorded in curated interaction databases

TRIP13 interacts with AAR2 (BioGRID) [PMID 28515276]; AARSD1 (IntAct/BioGRID) [PMID 28514442]; AASDHPPT (BioGRID) [PMID 22863883]; ACTMAP (IntAct/BioGRID) [PMID 32296183]; ADAM15 (IntAct/BioGRID/HPRD) [PMID 16189514]; ADAT3 (IntAct/BioGRID) [PMID 28514442, 33961781]; AKAP1 (BioGRID) [PMID 34079125]; ALK (IntAct/BioGRID) [PMID 35384245]; ALYREF (BioGRID) [PMID 22939629]; AMDHD2 (IntAct/BioGRID) [PMID 25416956, 32296183]; ANGPTL7 (HPRD) [PMID 16189514]; ANKRD10 (IntAct/BioGRID) [PMID 32296183]; ANKRD55 (BioGRID) [PMID 31620119]; ANLN (BioGRID) [PMID 31586073]; ARF1 (DIP) [PMID 21572988]; ARF6 (BioGRID) [PMID 34079125]; ARL11 (IntAct/BioGRID/HPRD) [PMID 16189514, 19060904, 31515488]; ARMC6 (IntAct/BioGRID) [PMID 26496610]; ARSA (IntAct/BioGRID) [PMID 21516116, 25416956, 25910212, 26871637, 32296183]; ASB13 (IntAct/BioGRID) [PMID 16189514, 32296183]; ASXL1 (BioGRID) [PMID 32683582]; AURKB (BioGRID) [PMID 31586073]; AXL (IntAct/BioGRID) [PMID 35384245]; BAP1 (BioGRID) [PMID 35446349]; BET1 (IntAct/BioGRID) [PMID 29568061].
TRIP13 interacts with BIRC3 (BioGRID) [PMID 30948266]; BRD1 (BioGRID) [PMID 31753913]; BRD7 (BioGRID) [PMID 30940648]; BSG (BioGRID) [PMID 34709727]; BUB1B (IntAct/BioGRID) [PMID 25012665, 26324890, 29973720]; BUB3 (IntAct) [PMID 29973720]; C11orf54 (IntAct/BioGRID/HPRD) [PMID 16189514, 19060904, 32296183]; C4orf33 (IntAct/BioGRID) [PMID 25416956, 31515488, 32296183]; CALCOCO2 (BioGRID) [PMID 33545068]; CAMK2D (IntAct/BioGRID) [PMID 32707033]; CARD14 (IntAct/BioGRID/HPRD) [PMID 16189514]; CBL (BioGRID) [PMID 36470425]; CCDC8 (DIP/BioGRID) [PMID 21572988, 24711643]; CCNF (BioGRID) [PMID 36114006]; CCT2 (DIP) [PMID 21572988]; CCT3 (DIP) [PMID 21572988]; CCT6A (DIP) [PMID 21572988]; CCT6B (DIP) [PMID 21572988]; CCT7 (DIP) [PMID 21572988]; CD99 (BIND/BioGRID/HPRD) [PMID 15388255]; CDC20 (IntAct/BioGRID) [PMID 26324890, 29973720]; CDC5L (IntAct/BioGRID) [PMID 20467437]; CDIN1 (IntAct/BioGRID) [PMID 32296183]; CENPA (BioGRID) [PMID 34079125]; CEP170B (IntAct/BioGRID) [PMID 32296183].
TRIP13 interacts with CFP (BioGRID) [PMID 26871637]; CFTR (IntAct) [PMID 29924966, 36012204]; CIT (BioGRID) [PMID 31586073]; CLEC16A (BioGRID) [PMID 36538041]; CLEC2B (BioGRID) [PMID 33961781]; CLIP4 (IntAct/BioGRID) [PMID 32296183]; CLN3 (IntAct/BioGRID) [PMID 20562859]; COIL (BioGRID) [PMID 34079125]; COMT (IntAct/BioGRID/HPRD) [PMID 16189514, 19060904, 25416956]; COP1 (BioGRID) [PMID 37689310]; CRMP1 (IntAct/BioGRID/HPRD) [PMID 16169070]; CRYBA2 (IntAct/BioGRID) [PMID 19060904, 32296183]; CRYZ (IntAct/BioGRID) [PMID 28514442, 33961781]; CTDP1 (IntAct/BioGRID) [PMID 31240132]; CUL1 (DIP) [PMID 21572988]; CUL2 (DIP) [PMID 21572988]; CUL3 (IntAct/BioGRID) [PMID 21145461, 35563538]; CUL7 (DIP) [PMID 21572988]; CYB5R2 (IntAct/BioGRID/HPRD) [PMID 16189514, 25416956, 32296183]; DCP1A (BioGRID) [PMID 24778252]; DCTN3 (IntAct/BioGRID) [PMID 32296183]; DDAH2 (IntAct/BioGRID/HPRD) [PMID 16189514, 19060904, 32296183]; DDR1 (IntAct) [PMID 22057045]; DDRGK1 (BioGRID) [PMID 32807901]; DIP2A (IntAct/BioGRID) [PMID 25416956].
TRIP13 interacts with DKKL1 (BioGRID) [PMID 33961781]; DPPA4 (BioGRID) [PMID 26687479]; DPYSL4 (IntAct/BioGRID) [PMID 25416956]; DTX2 (IntAct/BioGRID/HPRD) [PMID 16189514]; ECT2 (BioGRID) [PMID 22990118]; EEA1 (BioGRID) [PMID 35831314]; EEF2KMT (IntAct/BioGRID) [PMID 32296183]; EFTUD2 (BioGRID) [PMID 28515276]; EGLN3 (BioGRID) [PMID 26972000]; EIF6 (BioGRID) [PMID 34079125]; EPB41L4A (BioGRID) [PMID 34079125]; FARS2 (HPRD) [PMID 16189514]; FBLN5 (IntAct/BioGRID) [PMID 25910212]; FBXO25 (BioGRID) [PMID 20473970]; FBXO6 (BioGRID) [PMID 22268729]; FBXO8 (BioGRID) [PMID 26871637]; FBXW7 (BioGRID) [PMID 33658012]; FBXW8 (IntAct/DIP/BioGRID) [PMID 21572988]; FGFR3 (IntAct/BioGRID) [PMID 35384245]; FLOT1 (BioGRID) [PMID 34079125]; FLT1 (IntAct/BioGRID) [PMID 35384245]; FLT3 (IntAct/BioGRID) [PMID 35384245]; FLT4 (IntAct/BioGRID) [PMID 35384245]; FNDC3B (IntAct/BioGRID) [PMID 21516116, 25416956, 31515488, 32296183]; FOLR1 (BioGRID) [PMID 34185411].
TRIP13 interacts with G3BP1 (IntAct) [PMID 34901782]; G3BP2 (IntAct) [PMID 34901782]; GALT (IntAct/BioGRID/HPRD) [PMID 16189514, 26871637]; GLYCTK (IntAct/BioGRID/HPRD) [PMID 16189514, 19060904, 25416956, 32296183]; GNB2 (BioGRID) [PMID 37689310]; GPR182 (BioGRID) [PMID 33961781]; GPRIN2 (IntAct/BioGRID/HPRD) [PMID 16189514]; GPSM1 (IntAct/BioGRID/HPRD) [PMID 16189514]; GRHL2 (BioGRID) [PMID 35831314]; H2AC4 (BioGRID) [PMID 22863883]; H2AC8 (BioGRID) [PMID 22863883]; HDAC4 (BioGRID) [PMID 27684187]; HDHD3 (IntAct/BioGRID/HPRD) [PMID 16189514, 19060904, 32296183]; HIF1A (BioGRID) [PMID 27320910]; HIF1AN (BioGRID) [PMID 26972000]; HNRNPL (BioGRID) [PMID 28611215]; HSCB (IntAct/BioGRID) [PMID 28380382]; IFITM3 (IntAct/BioGRID) [PMID 30833792]; IGFN1 (IntAct/BioGRID) [PMID 32296183]; IL2RB (IntAct/BioGRID) [PMID 32296183]; INCA1 (IntAct/BioGRID) [PMID 32296183]; INTS11 (IntAct/BioGRID/HPRD) [PMID 16189514, 28514442, 33961781]; KDM5A (BioGRID) [PMID 33961781]; KIF14 (BioGRID) [PMID 31586073]; KIF20A (BioGRID) [PMID 31586073].
TRIP13 interacts with KIF23 (BioGRID) [PMID 31586073]; KRT8 (BioGRID) [PMID 34079125]; KRTAP12-1 (IntAct/BioGRID) [PMID 25416956, 32296183]; KRTAP12-2 (IntAct/BioGRID) [PMID 25416956]; KRTAP12-4 (IntAct/BioGRID) [PMID 32296183]; KRTAP26-1 (IntAct/BioGRID) [PMID 25416956]; KRTAP3-2 (IntAct/BioGRID/HPRD) [PMID 16189514]; KRTAP6-1 (IntAct/BioGRID) [PMID 32296183]; KRTAP6-2 (IntAct/BioGRID) [PMID 32296183]; KYAT1 (IntAct/BioGRID) [PMID 25416956]; LAMTOR1 (BioGRID) [PMID 34079125]; LARP7 (BioGRID) [PMID 26725010]; LASP1 (IntAct/BioGRID/HPRD) [PMID 16189514, 19060904, 21516116, 25416956, 32296183]; LMBR1L (BioGRID) [PMID 31073040]; LMTK3 (IntAct/BioGRID) [PMID 35384245]; LNX1 (IntAct/BioGRID/HPRD) [PMID 16189514, 25416956, 29892012, 32296183]; LOXL4 (IntAct/BioGRID/HPRD) [PMID 16189514, 19060904, 25416956]; LRR1 (IntAct/BioGRID) [PMID 25416956]; LRRC61 (IntAct/BioGRID) [PMID 19060904]; LRRK2 (IntAct) [PMID 31046837]; M1AP (IntAct/BioGRID) [PMID 25416956]; MAD1L1 (BioGRID) [PMID 25012665]; MAD2L1 (IntAct/BioGRID) [PMID 25012665, 26324890, 26986935, 29973720]; MAD2L1BP (IntAct/BioGRID/HPRD) [PMID 11591653, 16169070, 16189514, 19060904, 26324890, 29973720 and 2 more]; MAD2L2 (IntAct/BioGRID) [PMID 19060904, 30022168].
TRIP13 interacts with MAP1B (BioGRID) [PMID 35777956]; MAP1LC3B (BioGRID) [PMID 29149599, 31006538, 33545068]; MAX (BIND) [PMID 12808131]; MAZ (BioGRID) [PMID 35831314]; MBLAC1 (BioGRID) [PMID 32296183]; MDC1 (BioGRID) [PMID 22990118]; MEAK7 (IntAct/BioGRID/HPRD) [PMID 16189514, 19060904, 31515488]; MEPCE (BioGRID) [PMID 17643375]; METTL15 (IntAct/BioGRID) [PMID 25416956, 32296183]; METTL8 (IntAct/BioGRID) [PMID 28514442, 33961781]; MGAT5B (BioGRID) [PMID 25416956, 32296183]; MIDEAS (IntAct/BioGRID) [PMID 26496610]; MMS19 (BioGRID) [PMID 22678362]; MORN3 (IntAct/BioGRID) [PMID 25416956]; MPPED2 (IntAct/BioGRID) [PMID 19060904, 21516116, 25416956, 32296183]; MS4A4A (IntAct/BioGRID) [PMID 30833792]; MSH2 (BioGRID) [PMID 26344197]; MSX2 (BioGRID) [PMID 35356984]; MTG1 (IntAct/BioGRID) [PMID 28514442, 33961781]; MVP (BioGRID) [PMID 24722188]; MYC (BIND/BioGRID) [PMID 12808131, 29467282]; MYEOV (IntAct/BioGRID) [PMID 32296183]; NBR1 (BioGRID) [PMID 33545068]; NCBP2 (IntAct) [PMID 32960270]; NCSTN (IntAct/BioGRID) [PMID 26496610].
TRIP13 interacts with NEFM (BioGRID) [PMID 34079125]; NIF3L1 (IntAct/BioGRID) [PMID 16189514, 19060904]; NME4 (IntAct/BioGRID/HPRD) [PMID 16189514, 32296183]; NR2C2 (BioGRID) [PMID 30463901]; NTAQ1 (IntAct/BioGRID/HPRD) [PMID 16189514, 19060904]; NTRK1 (BioGRID) [PMID 25921289]; NUP155 (BioGRID) [PMID 34079125]; OBSL1 (DIP) [PMID 21572988]; OPALIN (BioGRID) [PMID 33961781]; OPTN (BioGRID) [PMID 33545068]; P2RY6 (IntAct/BioGRID) [PMID 30833792]; PARD3 (BioGRID) [PMID 34079125]; PARP1 (BioGRID) [PMID 35013556]; PARP11 (IntAct/BioGRID) [PMID 19060904]; PAX9 (IntAct/BioGRID) [PMID 32296183]; PBLD (IntAct/BioGRID/HPRD) [PMID 16189514, 25416956]; PCMTD2 (BioGRID) [PMID 25416956]; PCSK5 (IntAct/BioGRID) [PMID 32296183]; PDCD5 (DIP) [PMID 21572988]; PELI1 (IntAct/BioGRID) [PMID 25416956]; PEX3 (BioGRID) [PMID 34079125]; PFDN5 (DIP) [PMID 21572988]; PGRMC2 (HPRD) [PMID 16189514]; PHB1 (BioGRID) [PMID 27025967]; PI4K2B (IntAct/BioGRID) [PMID 28514442, 33961781].
TRIP13 interacts with PIH1D1 (BioGRID) [PMID 28515276]; PKHD1 (BioGRID) [PMID 34079125]; PLAC8 (BioGRID/HPRD) [PMID 16189514]; PLEKHA4 (BioGRID) [PMID 31091453]; PLK3 (IntAct/BioGRID/HPRD) [PMID 16189514]; PLSCR3 (IntAct/BioGRID/HPRD) [PMID 16189514, 25416956, 32296183]; PLSCR4 (IntAct/BioGRID/HPRD) [PMID 16189514, 32296183]; POLR1G (BioGRID) [PMID 34079125]; POLR2L (IntAct/BioGRID) [PMID 32296183]; POLR3GL (BioGRID) [PMID 33961781]; POMK (IntAct/BioGRID) [PMID 32707033]; POU5F1 (BioGRID) [PMID 26687479]; PPP1R15A (IntAct) [PMID 29109149]; PPP2CA (IntAct/BioGRID/HPRD) [PMID 16189514, 19060904, 32296183]; PRC1 (BioGRID) [PMID 31586073]; PRKAA2 (IntAct/BioGRID) [PMID 32296183]; PRKCB (IntAct/BioGRID) [PMID 31980649]; PRKN (IntAct/BioGRID/HPRD) [PMID 16189514, 19060904, 24722188, 35256949, 35509820]; PRNP (IntAct) [PMID 29791485]; PRR13 (IntAct/BioGRID) [PMID 32296183]; PSMA8 (BioGRID) [PMID 31437213]; PSMB8 (IntAct/BioGRID) [PMID 32296183]; PTGES3L-AARSD1 (IntAct/BioGRID) [PMID 28514442]; PTPN1 (BioGRID) [PMID 27432908]; PUSL1 (IntAct/BioGRID) [PMID 28514442, 33961781].
TRIP13 interacts with QARS1 (IntAct/BioGRID) [PMID 25416956, 32296183]; RAB11A (BioGRID) [PMID 34079125]; RAB2A (BioGRID) [PMID 34079125]; RAB9A (BioGRID) [PMID 22939629]; RBPMS (IntAct/BioGRID/HPRD) [PMID 16189514]; RHOXF2 (IntAct/BioGRID) [PMID 19060904, 25416956, 32296183]; RIOK1 (BioGRID) [PMID 21081503]; RNF4 (IntAct/BioGRID) [PMID 32296183]; S100A4 (BioGRID) [PMID 22863883]; SCP2 (IntAct/BioGRID) [PMID 21516116, 25416956]; SDCBP (IntAct/BioGRID) [PMID 32296183]; SEC24A (IntAct/BioGRID/HPRD) [PMID 16189514]; SELENBP1 (IntAct/BioGRID/HPRD) [PMID 16189514, 29892012, 31515488, 32296183]; SEMA3B (IntAct/BioGRID) [PMID 32296183]; SEMA4G (IntAct/BioGRID) [PMID 16189514, 25416956]; SGTA (BioGRID) [PMID 22863883]; SHARPIN (IntAct/BioGRID) [PMID 32296183]; SIGLEC5 (IntAct/BioGRID/HPRD) [PMID 16189514, 25416956]; SKIC3 (BioGRID) [PMID 22939629]; SKP1 (DIP) [PMID 21572988]; SLC15A3 (IntAct/BioGRID) [PMID 30833792]; SMUG1 (IntAct/BioGRID/HPRD) [PMID 16189514]; SNW1 (IntAct/BioGRID) [PMID 20467437]; SPMIP9 (IntAct/BioGRID/HPRD) [PMID 16189514, 25416956, 32296183]; SPRTN (BioGRID) [PMID 33567341].
TRIP13 interacts with SPRYD7 (IntAct/BioGRID) [PMID 25416956]; SQSTM1 (BioGRID) [PMID 33545068]; SSC4D (BioGRID) [PMID 32296183]; STAMBP (IntAct/BioGRID) [PMID 19060904, 31515488]; STAMBPL1 (IntAct/BioGRID/HPRD) [PMID 16189514]; STIP1 (BioGRID) [PMID 33239621]; SUMO2 (BioGRID) [PMID 32786267]; TARDBP (BioGRID) [PMID 26344197]; TENT5B (IntAct/BioGRID) [PMID 32296183]; TES (BioGRID) [PMID 28378594]; TGFB1 (BioGRID) [PMID 27684187]; THRB (HPRD) [PMID 7776974]; TINAGL1 (IntAct/BioGRID) [PMID 25416956, 32296183]; TIPARP (BioGRID) [PMID 35439318]; TMPRSS11B (BioGRID) [PMID 34709727]; TNFRSF1B (IntAct) [PMID 14743216]; TNFRSF9 (BioGRID) [PMID 33961781]; TNFSF13B (IntAct/BioGRID) [PMID 30833792]; TNRC6A (IntAct/BioGRID) [PMID 25416956]; TPT1 (IntAct/BioGRID) [PMID 25416956]; TRIM14 (BioGRID) [PMID 29053956]; TRIM25 (BioGRID) [PMID 29117863]; TRIM67 (BioGRID) [PMID 36215168]; TTC4 (BioGRID) [PMID 26344197]; UBA1 (BioGRID) [PMID 22939629, 26344197].
TRIP13 interacts with UBE2I (IntAct/BioGRID) [PMID 21516116, 32296183]; UNC93B1 (IntAct/BioGRID) [PMID 30833792]; USP14 (BioGRID) [PMID 30425250]; USP32 (IntAct/BioGRID) [PMID 19615732]; VBP1 (DIP) [PMID 21572988]; VCP (BioGRID) [PMID 35562734]; VDR (IntAct/BioGRID) [PMID 25910212]; VENTX (IntAct/BioGRID) [PMID 32296183]; VIRMA (BioGRID) [PMID 29507755]; WWOX (BioGRID) [PMID 30619736]; ZC3HC1 (BioGRID) [PMID 22863883]; ZDHHC5 (IntAct) [PMID 31402609]; ZMYM5 (IntAct/BioGRID) [PMID 32296183]; ZNF34 (BioGRID) [PMID 25416956, 32296183]; ZNF655 (IntAct/BioGRID/HPRD) [PMID 16189514].